regulation of Toll signaling pathway
Mus musculus, Gene Ontology annotations

Any process that modulates the frequency, rate or extent of the Tl signaling pathway.

Identifier: GO:0008592
Synonyms: regulation of Tl signaling pathway; regulation of Tl signalling pathway; regulation of Toll signalling pathway
Parent terms: is a regulation of signal transduction
Regulates: regulates Toll signaling pathway
Child terms with annotated genes: negative regulation of Toll signaling pathway (3); positive regulation of Toll signaling pathway (1)
Aspect: biological process
Evidence codes: IEA electronic annotation

Genes annotated directly (3):
- Peli2 (pellino 2): involved in, IEA
- Peli3 (pellino 3): involved in, IEA
- Peli1 (pellino 1): involved in, IEA

Further genes annotated to more specific terms (3):
- App (amyloid beta precursor protein)
- Nlrp12 (NLR family, pyrin domain containing 12)
- Sigirr (single immunoglobulin and toll-interleukin 1 receptor (TIR) domain)
